Takifugu rubripes: curated Gene Ontology annotations
Source: UniProt-GOA
Evidence codes: EXP inferred from experiment; IDA direct assay; IPI physical interaction; ISS sequence or structural similarity; NAS non-traceable author statement; ND no data

1-aminocyclopropane-1-carboxylate synthase activity (molecular function, GO:0016847)
- accs (1-aminocyclopropane-1-carboxylate synthase-like protein 1): NOT enables, NAS PMID:11470512

3',5'-cyclic-AMP phosphodiesterase activity (molecular function, GO:0004115)
- pde11a (Dual 3',5'-cyclic-AMP and -GMP phosphodiesterase 11A): enables, ISS

3',5'-cyclic-GMP phosphodiesterase activity (molecular function, GO:0047555)
- pde11a: enables, ISS

ATP binding (molecular function, GO:0005524)
- eif2b2 (Translation initiation factor eIF2B subunit beta): enables, ISS
- hars1 (Histidine--tRNA ligase, cytoplasmic): enables, ISS

ATP hydrolysis activity (molecular function, GO:0016887)
- actbc (Actin, cytoplasmic 3): enables, ISS
- rent1 (Putative regulator of nonsense transcripts 1): enables, ISS
- P53483 (Actin, alpha anomalous): enables, ISS
- cct4 (T-complex protein 1 subunit delta): enables, ISS
- P53480 (Actin, alpha cardiac muscle): enables, ISS
- actbb (Actin, cytoplasmic 2): enables, ISS
- acta1b (Actin, alpha skeletal muscle B): enables, ISS
- actba (Actin, cytoplasmic 1): enables, ISS
- acta1a (Actin, alpha skeletal muscle A): enables, ISS

DNA 5'-adenosine monophosphate hydrolase activity (molecular function, GO:0033699)
- aptx (Aprataxin): enables, ISS

DNA binding (molecular function, GO:0003677)
- tal1 (T-cell acute lymphocytic leukemia protein 1): enables, ISS
- tbpl2 (TATA box-binding protein-like 2): enables, ISS

DNA polymerase activity (molecular function, GO:0034061)
- tert (Telomerase reverse transcriptase): enables, EXP PMID:18039659; enables, EXP PMID:24055314

DNA-3'-diphospho-5'-guanosine diphosphatase activity (molecular function, GO:0120108)
- aptx: enables, ISS

G protein-coupled serotonin receptor activity (molecular function, GO:0004993)
- htr1aa (5-hydroxytryptamine receptor 1A-alpha): enables, ISS
- htr1d (5-hydroxytryptamine receptor 1D): enables, ISS
- htr1a-B (5-hydroxytryptamine receptor 1A-beta): enables, ISS

GTP binding (molecular function, GO:0005525)
- eif2b2: enables, ISS

acetylglucosaminyltransferase activity (molecular function, GO:0008375)
- pomgnt2 (Protein O-linked-mannose beta-1,4-N-acetylglucosaminyltransferase 2): enables, ISS

alpha-actinin binding (molecular function, GO:0051393)
- actn1 (Actinin, alpha 1): enables, ISS

calcium ion binding (molecular function, GO:0005509)
- tnnc1a (Troponin C, slow skeletal and cardiac muscles): enables, ISS

cargo receptor activity (molecular function, GO:0038024)
- surf4 (Surfeit locus protein 4): enables, ISS

dihydrolipoyllysine-residue succinyltransferase activity (molecular function, GO:0004149)
- dlst (Dihydrolipoyllysine-residue succinyltransferase component of 2-oxoglutarate dehydrogenase complex, mitochondrial): enables, ISS

glucose-6-phosphate dehydrogenase activity (molecular function, GO:0004345)
- g6pd (Glucose-6-phosphate 1-dehydrogenase): enables, ISS

glycerol-3-phosphate dehydrogenase (NAD+) activity (molecular function, GO:0141152)
- gpd1 (Glycerol-3-phosphate dehydrogenase [NAD(+)], cytoplasmic): enables, ISS

guanyl-nucleotide exchange factor activity (molecular function, GO:0005085)
- eif2b2: enables, ISS PMID:27023709; contributes to, ISS

histidine-tRNA ligase activity (molecular function, GO:0004821)
- hars1: enables, ISS

identical protein binding (molecular function, GO:0042802)
- lnpka (Endoplasmic reticulum junction formation protein lunapark-A): enables, ISS
- lnpkb (Endoplasmic reticulum junction formation protein lunapark-B): enables, ISS

molecular adaptor activity (molecular function, GO:0060090)
- bbln (Bublin coiled-coil protein): enables, ISS

molecular_function (molecular function, GO:0003674)
- wsb1 (WD repeat and SOCS box-containing protein 1): enables, ND

neuropeptide hormone activity (molecular function, GO:0005184)
- spx (Spexin): enables, ISS PMID:17284679

nucleotidyltransferase activity (molecular function, GO:0016779)
- Q90XY2 (3'-phosphoadenosine 5'-phosphosulfate synthase 2): enables, ISS

peptide-O-fucosyltransferase activity (molecular function, GO:0046922)
- pofut4 (GDP-fucose protein O-fucosyltransferase 4): enables, ISS

promoter-specific chromatin binding (molecular function, GO:1990841)
- myod (Myoblast determination protein 1 homolog): enables, ISS

protein binding (molecular function, GO:0005515)
- miscellaneous RNA (Takifugu rubripes (torafugu) miscellaneous RNA): enables, IPI with UniProtKB:Q4KTA7 PMID:24055314

protein homodimerization activity (molecular function, GO:0042803)
- hars1: enables, ISS
- actn1: enables, ISS

protein serine/threonine phosphatase activity (molecular function, GO:0004722)
- Dusp29 (Dual specificity phosphatase 29): enables, ISS

protein tyrosine phosphatase activity (molecular function, GO:0004725)
- Dusp29: enables, ISS

protein tyrosine/serine/threonine phosphatase activity (molecular function, GO:0008138)
- Dusp29: enables, ISS

sulfate adenylyltransferase (ATP) activity (molecular function, GO:0004781)
- Q90XY2: enables, ISS

superoxide-generating NAD(P)H oxidase activity (molecular function, GO:0016175)
- gp91phox (NADPH oxidase 2): enables, ISS

telomerase RNA binding (molecular function, GO:0070034)
- tert: enables, IPI with RNAcentral:URS00003698EB_31033 PMID:24055314

telomerase activity (molecular function, GO:0003720)
- tert: enables, IDA PMID:18039659; enables, IDA PMID:24055314

translation initiation factor activity (molecular function, GO:0003743)
- eif2b2: contributes to, ISS

ubiquitin protein ligase activity (molecular function, GO:0061630)
- mkrn2 (E3 ubiquitin-protein ligase makorin-2): enables, ISS

vinculin binding (molecular function, GO:0017166)
- actn1: enables, ISS

vitamin-K-epoxide reductase (warfarin-sensitive) activity (molecular function, GO:0047057)
- vkorc1l1 (Vitamin K epoxide reductase complex subunit 1-like protein 1): enables, IDA PMID:33154105

2-oxoglutarate metabolic process (biological process, GO:0006103)
- dlst: involved in, ISS

Arp2/3 complex-mediated actin nucleation (biological process, GO:0034314)
- actr3 (Actin-related protein 3): involved in, ISS

DNA strand elongation (biological process, GO:0022616)
- tert: involved in, IDA PMID:18039659; involved in, IDA PMID:24055314

NADP+ metabolic process (biological process, GO:0006739)
- g6pd: involved in, ISS

T cell costimulation (biological process, GO:0031295)
- cav1 (Caveolin-1): involved in, ISS

T cell receptor signaling pathway (biological process, GO:0050852)
- eif2b2: involved in, ISS

adenylate cyclase-inhibiting G protein-coupled receptor signaling pathway (biological process, GO:0007193)
- htr1d: involved in, ISS

adenylate cyclase-inhibiting serotonin receptor signaling pathway (biological process, GO:0007198)
- htr1aa: involved in, ISS
- htr1a-B: involved in, ISS

angiogenesis (biological process, GO:0001525)
- tal1: involved in, ISS

artery morphogenesis (biological process, GO:0048844)
- tal1: involved in, ISS

biological_process (biological process, GO:0008150)
- wsb1: involved in, ND

cGMP biosynthetic process (biological process, GO:0006182)
- nppb (Brain natriuretic peptide): acts upstream of, ISS
- nppa (Natriuretic peptides A): acts upstream of, ISS

cell killing (biological process, GO:0001906)
- c9 (Complement component C9): involved in, ISS

cellular senescence (biological process, GO:0090398)
- smc5 (Structural maintenance of chromosomes protein 5): involved in, ISS
- smc6 (Structural maintenance of chromosomes protein 6): involved in, ISS

central nervous system development (biological process, GO:0007417)
- eif2b2: involved in, ISS

complement activation (biological process, GO:0006956)
- c9: involved in, ISS

cytoplasmic translational initiation (biological process, GO:0002183)
- eif2b2: involved in, ISS PMID:27023709

definitive hemopoiesis (biological process, GO:0060216)
- tal1: involved in, ISS

double-strand break repair via homologous recombination (biological process, GO:0000724)
- smc5: involved in, ISS

embryo development ending in birth or egg hatching (biological process, GO:0009792)
- tbpl2: involved in, ISS

embryonic organ development (biological process, GO:0048568)
- dstyk (Dual serine/threonine and tyrosine protein kinase): involved in, ISS

embryonic pattern specification (biological process, GO:0009880)
- tbpl2: involved in, ISS

endocardium formation (biological process, GO:0060214)
- tal1: involved in, ISS

endoplasmic reticulum to Golgi vesicle-mediated transport (biological process, GO:0006888)
- surf4: involved in, ISS

endoplasmic reticulum tubular network maintenance (biological process, GO:0071788)
- lnpka: involved in, ISS
- lnpkb: involved in, ISS

erythrocyte differentiation (biological process, GO:0030218)
- tal1: involved in, ISS

glucose 6-phosphate metabolic process (biological process, GO:0051156)
- g6pd: involved in, ISS

glucose homeostasis (biological process, GO:0042593)
- il6 (Interleukin-6): involved in, ISS

hemangioblast cell differentiation (biological process, GO:0060217)
- tal1: involved in, ISS

hematopoietic stem cell differentiation (biological process, GO:0060218)
- tal1: involved in, ISS

hemopoiesis (biological process, GO:0030097)
- tbpl2: involved in, ISS

hepatocyte proliferation (biological process, GO:0072574)
- il6: involved in, ISS

histidyl-tRNA aminoacylation (biological process, GO:0006427)
- hars1: involved in, ISS

interleukin-6-mediated signaling pathway (biological process, GO:0070102)
- il6: involved in, ISS

intermediate filament bundle assembly (biological process, GO:0045110)
- bbln: involved in, ISS

lipid homeostasis (biological process, GO:0055088)
- surf4: involved in, ISS

lipoprotein transport (biological process, GO:0042953)
- surf4: involved in, ISS

liver regeneration (biological process, GO:0097421)
- il6: involved in, ISS

mRNA stabilization (biological process, GO:0048255)
- A8DPE0 (Glucagon / GIP / secretin / VIP family domain-containing protein): involved in, ISS

mesenchyme migration (biological process, GO:0090131)
- actc1 (ACTC protein): involved in, ISS
- acta1b: involved in, ISS

mitochondrial respiratory chain complex IV assembly (biological process, GO:0033617)
- surf1 (Surfeit locus protein 1): involved in, ISS

myelination (biological process, GO:0042552)
- eif2b2: involved in, ISS

myeloid cell differentiation (biological process, GO:0030099)
- tal1: involved in, ISS

neuron migration (biological process, GO:0001764)
- pomgnt2: involved in, ISS

oligodendrocyte development (biological process, GO:0014003)
- eif2b2: involved in, ISS

positive regulation of axon extension (biological process, GO:0045773)
- l1cam (Neural cell adhesion molecule L1): involved in, ISS

positive regulation of endoplasmic reticulum tubular network organization (biological process, GO:1903373)
- lnpka: involved in, ISS
- lnpkb: involved in, ISS

positive regulation of gastro-intestinal system smooth muscle contraction (biological process, GO:1904306)
- spx: involved in, ISS (occurs in stomach) PMID:17284679

positive regulation of gene expression (biological process, GO:0010628)
- actc1: involved in, ISS (has input UniProtKB:E1C3A6)
- acta1b: involved in, ISS (has input UniProtKB:E1C3A6)

positive regulation of maintenance of mitotic sister chromatid cohesion (biological process, GO:0034184)
- smc5: involved in, ISS

positive regulation of protein secretion (biological process, GO:0050714)
- pofut4: involved in, ISS

positive regulation of receptor signaling pathway via STAT (biological process, GO:1904894)
- il6: involved in, ISS

positive regulation of snRNA transcription by RNA polymerase II (biological process, GO:1905382)
- myod: involved in, ISS

positive regulation of transcription by RNA polymerase II (biological process, GO:0045944)
- actr3: involved in, ISS

primitive hemopoiesis (biological process, GO:0060215)
- tal1: involved in, ISS

prolactin secretion (biological process, GO:0070459)
- A8DPE0: involved in, ISS

protein O-linked glycosylation (biological process, GO:0006493)
- pomgnt2: involved in, ISS

protein O-linked glycosylation via mannose (biological process, GO:0035269)
- pomgnt2: involved in, ISS

protein dephosphorylation (biological process, GO:0006470)
- Dusp29: involved in, ISS

protein homooligomerization (biological process, GO:0051260)
- c9: involved in, ISS

protein sumoylation (biological process, GO:0016925)
- sumo1 (Rad60/SUMO-like domain-containing protein): involved in, ISS

receptor guanylyl cyclase signaling pathway (biological process, GO:0007168)
- nppb: involved in, ISS
- nppa: involved in, ISS

regulation of glucagon secretion (biological process, GO:0070092)
- il6: involved in, ISS

regulation of insulin secretion (biological process, GO:0050796)
- il6: involved in, ISS

regulation of lipid transport (biological process, GO:0032368)
- surf4: involved in, ISS

response to activity (biological process, GO:0014823)
- il6: involved in, ISS

response to antibiotic (biological process, GO:0046677)
- hsp90aa1.1 (Histidine kinase/HSP90-like ATPase domain-containing protein): involved in, ISS

response to cold (biological process, GO:0009409)
- hsp90aa1.1: involved in, ISS

response to heat (biological process, GO:0009408)
- hsp90aa1.1: involved in, ISS

sarcomere organization (biological process, GO:0045214)
- actn1: involved in, ISS (occurs in skeletal muscle myoblast)

serotonin receptor signaling pathway (biological process, GO:0007210)
- htr1aa: involved in, ISS
- htr1a-B: involved in, ISS

skeletal muscle fiber development (biological process, GO:0048741)
- actn1: involved in, ISS (occurs in skeletal muscle myoblast)

skeletal muscle satellite cell migration (biological process, GO:1902766)
- LOC101076147 (Ras homolog family member B): involved in, ISS
- LOC101071942 (Rho-related GTP-binding protein RhoA-D): involved in, ISS
- LOC101077509 (Ras homolog family member B): involved in, ISS
- rhoab (Rho-related GTP-binding protein RhoA-B-like): involved in, ISS

succinyl-CoA metabolic process (biological process, GO:0006104)
- dlst: involved in, ISS

tail-anchored membrane protein insertion into ER membrane (biological process, GO:0071816)
- get4 (Golgi to ER traffic protein 4 homolog): involved in, ISS

telomere maintenance via recombination (biological process, GO:0000722)
- smc5: involved in, ISS
- smc6: involved in, ISS

telomere maintenance via telomerase (biological process, GO:0007004)
- tert: involved in, ISS

translational initiation (biological process, GO:0006413)
- eif2b2: involved in, ISS

vascular endothelial growth factor production (biological process, GO:0010573)
- il6: involved in, ISS

vasculogenesis (biological process, GO:0001570)
- tal1: involved in, ISS

vitamin K metabolic process (biological process, GO:0042373)
- vkorc1l1: involved in, IDA PMID:33154105

wound healing, spreading of cells (biological process, GO:0044319)
- LOC101076147: involved in, ISS
- LOC101071942: involved in, ISS
- LOC101077509: involved in, ISS
- rhoab: involved in, ISS

zinc ion transmembrane transport (biological process, GO:0071577)
- slc39a1 (Zinc transporter ZIP1): involved in, ISS

Arp2/3 protein complex (cellular component, GO:0005885)
- actr3: part of, ISS

BAT3 complex (cellular component, GO:0071818)
- get4: part of, ISS

Golgi membrane (cellular component, GO:0000139)
- cav1: located in, ISS
- surf4: located in, ISS

Golgi-associated vesicle (cellular component, GO:0005798)
- app (Amyloid-beta A4 protein): located in, ISS

PML body (cellular component, GO:0016605)
- smc5: located in, ISS
- smc6: located in, ISS

Smc5-Smc6 complex (cellular component, GO:0030915)
- smc5: part of, ISS
- smc6: part of, ISS

actin cytoskeleton (cellular component, GO:0015629)
- actba: located in, ISS

anchoring junction (cellular component, GO:0070161)
- dstyk: located in, ISS
- bbln: located in, ISS

apical plasma membrane (cellular component, GO:0016324)
- dstyk: located in, ISS
- LOC101072050 (H(+)-transporting two-sector ATPase): located in, ISS

axonal growth cone (cellular component, GO:0044295)
- l1cam: located in, ISS

basolateral plasma membrane (cellular component, GO:0016323)
- dstyk: located in, ISS

bicellular tight junction (cellular component, GO:0005923)
- actn1: located in, ISS

brush border (cellular component, GO:0005903)
- vcl (Vinculin): located in, ISS

caveola (cellular component, GO:0005901)
- cav1: located in, ISS

cell body (cellular component, GO:0044297)
- actc1: located in, ISS (part of mesenchymal stem cell)
- acta1b: located in, ISS (part of mesenchymal stem cell)

cell junction (cellular component, GO:0030054)
- bbln: located in, ISS

cell leading edge (cellular component, GO:0031252)
- actn1: located in, ISS

cellular_component (cellular component, GO:0005575)
- wsb1: is active in, ND

chromosome, telomeric region (cellular component, GO:0000781)
- smc5: located in, ISS
- smc6: located in, ISS

cytoplasm (cellular component, GO:0005737)
- htt (Huntingtin): located in, ISS
- Dusp29: located in, ISS
- cct4: located in, ISS
- gpd1: located in, ISS
- eif2b2: located in, ISS
- actc1: located in, ISS (part of mesenchymal stem cell)
- rps7 (Small ribosomal subunit protein eS7): located in, ISS
- rps24 (Small ribosomal subunit protein eS24): located in, ISS
- rpl41 (Small ribosomal subunit protein eS32): located in, ISS
- frg1 (Protein FRG1): located in, ISS
- dstyk: located in, ISS
- hars1: located in, ISS
- rpl7a (Large ribosomal subunit protein eL8): located in, ISS
- eif2s1b (Eukaryotic translation initiation factor 2 subunit 1): located in, ISS
- actr3: located in, ISS
- acta1b: located in, ISS (part of mesenchymal stem cell)
- hsp90aa1.1: located in, ISS
- rpl36a (Large ribosomal subunit protein eL42): located in, ISS
- mkrn2: located in, ISS

cytoskeleton (cellular component, GO:0005856)
- actbb: located in, ISS
- actba: located in, ISS

cytosol (cellular component, GO:0005829)
- get4: located in, ISS

dense body (cellular component, GO:0097433)
- actbb: located in, ISS
- actba: located in, ISS
- actn1: located in, ISS

dense core granule (cellular component, GO:0031045)
- spx: located in, ISS (part of pancreatic endocrine cell) PMID:17284679

endoplasmic reticulum (cellular component, GO:0005783)
- pofut4: is active in, ISS
- pomgnt2: located in, ISS
- cav1: located in, ISS

endoplasmic reticulum membrane (cellular component, GO:0005789)
- slc39a1: located in, ISS
- pofut4: located in, ISS
- pomgnt2: located in, ISS
- lnpka: located in, ISS
- lnpkb: located in, ISS
- vkorc1l1: located in, EXP PMID:33154105
- surf4: located in, ISS

endoplasmic reticulum tubular network membrane (cellular component, GO:0098826)
- lnpka: located in, ISS
- lnpkb: located in, ISS

endoplasmic reticulum-Golgi intermediate compartment membrane (cellular component, GO:0033116)
- surf4: located in, ISS

endosome (cellular component, GO:0005768)
- cav1: located in, ISS

eukaryotic translation initiation factor 2B complex (cellular component, GO:0005851)
- eif2b2: part of, ISS PMID:27023709; part of, ISS

extracellular region (cellular component, GO:0005576)
- xlrs1 (Retinoschisin): located in, ISS
- spx: located in, ISS (produced by pancreatic endocrine cell) PMID:17284679
- c9: located in, ISS
- il6: located in, ISS

filopodium (cellular component, GO:0030175)
- actc1: located in, ISS (part of mesenchymal stem cell)
- acta1b: located in, ISS (part of mesenchymal stem cell)

focal adhesion (cellular component, GO:0005925)
- actbb: located in, ISS
- actba: located in, ISS
- actn1: located in, ISS

inner dense plaque of desmosome (cellular component, GO:0090637)
- vcl: located in, ISS
- actn1: located in, ISS

intermediate filament (cellular component, GO:0005882)
- bbln: colocalizes with, ISS

lamellipodium (cellular component, GO:0030027)
- actc1: located in, ISS (part of mesenchymal stem cell)
- acta1b: located in, ISS (part of mesenchymal stem cell)
- actn1: located in, ISS

late endosome (cellular component, GO:0005770)
- O73698 (Putative protein 2): located in, ISS

lateral plasma membrane (cellular component, GO:0016328)
- actn1: located in, ISS

lysosome (cellular component, GO:0005764)
- O73698: located in, ISS

membrane attack complex (cellular component, GO:0005579)
- c9: part of, ISS

membrane raft (cellular component, GO:0045121)
- cav1: located in, ISS

mitochondrial matrix (cellular component, GO:0005759)
- dlst: located in, ISS

mitochondrial outer membrane (cellular component, GO:0005741)
- cnr1b (Cannabinoid receptor type 1B): located in, ISS
- cnr1a (Cannabinoid receptor type 1A): located in, ISS

mitochondrion (cellular component, GO:0005739)
- dlst: located in, ISS

nuclear outer membrane (cellular component, GO:0005640)
- itprip (Inositol 1,4,5-trisphosphate receptor-interacting protein): located in, ISS

nucleus (cellular component, GO:0005634)
- actbc: located in, ISS
- htt: located in, ISS
- Dusp29: located in, ISS
- dlst: located in, ISS
- tbpl2: located in, ISS
- rps7: located in, ISS
- smc5: located in, ISS
- actbb: located in, ISS
- actr3: located in, ISS
- actba: located in, ISS
- tert: located in, ISS
- hsp90aa1.1: located in, ISS
- mkrn2: located in, ISS

other organism cell membrane (cellular component, GO:0044218)
- c9: is active in, ISS

outer dense plaque of desmosome (cellular component, GO:0090636)
- vcl: located in, ISS
- actn1: located in, ISS

oxoglutarate dehydrogenase complex (cellular component, GO:0045252)
- dlst: part of, ISS

plasma membrane (cellular component, GO:0005886)
- slc39a1: located in, ISS
- htr1aa: located in, ISS
- htr1d: located in, ISS
- scn4ab (Sodium channel protein type 4 subunit alpha B): located in, ISS
- xlrs1: located in, ISS
- dstyk: located in, ISS
- actbb: located in, ISS
- l1cam: located in, ISS
- c9: located in, ISS
- htr1a-B: located in, ISS
- actba: located in, ISS
- vcl: located in, ISS
- cnr1b: located in, ISS
- scn4aa (Sodium channel protein type 4 subunit alpha A): located in, ISS
- itprip: located in, ISS
- cnr1a: located in, ISS

presynapse (cellular component, GO:0098793)
- cnr1b: located in, ISS
- cnr1a: located in, ISS

recycling endosome (cellular component, GO:0055037)
- app: located in, ISS

sarcolemma (cellular component, GO:0042383)
- actn1: located in, ISS

site of double-strand break (cellular component, GO:0035861)
- actr3: located in, ISS

smooth muscle dense body (cellular component, GO:0030486)
- actn1: located in, ISS

stress fiber (cellular component, GO:0001725)
- actn1: located in, ISS

subapical part of cell (cellular component, GO:0120219)
- bbln: located in, ISS

telomerase catalytic core complex (cellular component, GO:0000333)
- tert: part of, IDA PMID:24055314; part of, IDA PMID:18039659

terminal web (cellular component, GO:1990357)
- vcl: located in, ISS
- actn1: located in, ISS

zonula adherens (cellular component, GO:0005915)
- vcl: located in, ISS
- actn1: located in, ISS
